Organism: Drosophila melanogaster
Source: Gene Ontology annotations
Aspect: biological process
Evidence codes: IMP mutant phenotype

Genes annotated directly (1):
- mas (masquerade): involved in, IMP PMID:8817456

Further genes annotated to more specific terms (21):
- zfh1 (Zn finger homeodomain 1)
- SCAR (SCAR)
- Rac1 (Rac1)
- Hsc70-4 (Heat shock protein 70 cognate 4)
- mmy (mummy)
- Mmp1 (Matrix metalloproteinase 1)
- Fas3 (Fasciclin 3)
- Arp3 (Actin-related protein 3)
- Nrt (Neurotactin)
- bchs (blue cheese)
- Arpc1 (Actin-related protein 2/3 complex, subunit 1)
- uzip (unzipped)
- Fmr1 (Fragile X messenger ribonucleoprotein 1)
- Fas2 (Fasciclin 2)
- mid (midline)
- Mmp2 (Matrix metalloproteinase 2)
- CadN (Cadherin-N)
- Con (Connectin)
- Ptp69D (Protein tyrosine phosphatase 69D)
- Dscam1 (Down syndrome cell adhesion molecule 1)
- WASp (WASp)

GO term: neuron projection fasciculation
The collection of neuronal projections into a bundle of rods, known as a fascicle.
Identifier: GO:0106030
Parent terms: is a neuron projection development
Child terms with annotated genes: axonal fasciculation (21)
